Disease: Kyphosis deformity of spine
Species: Homo sapiens
Database: DisGeNET, curated associations
UMLS: C0022821
Class: Anatomical Abnormality

Associated genes (5):
- SLC26A2 (solute carrier family 26 member 2): score 0.40; CTD; 1 papers
- PLOD1 (procollagen-lysine,2-oxoglutarate 5-dioxygenase 1): score 0.40; CTD; 1 papers
- PARP1 (poly(ADP-ribose) polymerase 1): score 0.31; CTD; 1 papers
- LTBP3 (latent transforming growth factor beta binding protein 3): score 0.30; CTD; 1 papers
- SLC39A13 (solute carrier family 39 member 13): score 0.30; CTD; 1 papers
